Organism: Homo sapiens
Source: ChEA3 tissue library, heart
Content: genes co-expressed with the factor in samples of this tissue

Co-expressed genes (300):
YTHDF3, SCAMP1, ZNF512, BMS1P4, CASP8AP2, MRPS31P4, RP11-206L10.8, CTD-2666L21.1, RP11-295P9.13, RP11-795F19.5, BMS1P7, LINC00674, SUGT1P3, RP13-33H18.1, TEX21P, AC009120.3, HCG27, RP11-553K23.2, SMURF2P1, VPS11, AF011889.5, SYNJ2BP-COX16, MEI4, ZNF883, KLRA1P,
RP11-27I1.4, GLUD1P2, AC093642.5, GHRL, PRSS51, GOLGA8M, AC016582.2, RPSAP41, ANKRD18DP, RP11-177B4.1, TAS2R12P, MISFA, KIZ, GPR79P, PGBD4P3, RP11-50E11.2, RP11-403I13.4, VDAC1P8, RPL23AP34, CDR1, TAT, BMS1P3, SEPTIN14P19, ULK4P2, ACMSD,
RP11-495P10.10, CTD-2547E10.6, AC004381.8, RPL23AP53, PKD1L3, FAM91A3P, OR2A1, RBBP4P2, MBL1P, ADAM20P1, C4BPA, RP11-382B18.5, PPP1R2, OR5BK1P, WEE2, BP-2171C21.2, ACOT6, CEP164P1, BMS1P2, RP11-84A14.6, RP11-507M3.1, RP4-614O4.11, RP11-885B4.2, RP11-506K19.1, PPP1R42,
MKRN3, FXYD2, OR7E126P, INHCAP, BMS1P22, HSD3BP5, TPTE2P6, MIPEPP3, CTC-295J13.3, SPINK7, HCG22, STRIP1, KRT13, RP3-465N24.5, UGT1A6, RP11-497H16.7, DPYS, DEFB109B, RP11-403P17.5, RP11-343C2.9, SAA2-SAA4, AKR1C8, GLUD1P3, RP11-213G2.1, AC000095.12,
ENPP7P4, HSD17B13, FAM25A, XX-FW81066F1.2, FAM238A, RP11-353N4.5, OR2C3, F11, DMBT1, DEFB109D, GUCY2C, RP11-262H14.11, XXBAC-BPG181B23.6, SPTLC1P1, IQCH, HSFY2, PPP1R2P1, MS4A15, ACSM4, ULK4P3, RP11-69H7.2, SAA4, GS1-114I9.3, BMS1P21, RP11-848P1.9,
PFN1P3, SMIM2, RP11-848G14.2, ACKR5, RPS21P4, CCDC196, RPL23AP87, PLGLB2, CTD-2285G11.1, C20orf204, MUC22, SNX18P26, KRT4, ATP13A5, RP11-204M4.2, RP11-343C2.7, CCDC179, RP11-141C7.2, MGAM2, SPDYE18, GJA9, TMED6, AP002884.2, RRN3P2, ALDH3B2,
HNRNPA1P7, CYP4F2, HLA-J, TRDC, HMGB1P35, MT1DP, OR52H2P, RNASE3, LRTM3, LGALS17A, CCDC192, RP11-73B2.6, PA2G4P4, ZBTB32, NR2E3, ZNF705A, SCEL, AGAP13P, ZBTB45P1, SRD5A2, KRT6C, ALG1L2, CH17-385C13.2, RP11-755J8.1, RP11-17M15.2,
CT62, RP11-274B21.13, UBXN8, ULK4P1, NUPR2, LY6D, AC090958.5, TEX12, REP15, RP11-23J9.6, FAM187B2P, KRT6A, AGAP10P, AC010642.2, RP11-403I13.9, SRP54-AS1, RNASE7, MRPL35P3, RP3-511B24.5, H2BP1, GCSHP3, AC144568.4, ATE1OSP, SCGB1A1, DRC11L,
RP11-1221G12.2, AC010547.9, RP11-346J10.2, RP11-475I24.9, RP4-803A2.2, IL36RN, TMEM238L, RNF186, RP5-937E21.8, MUC5B, AC007283.4, RP11-407P15.1, PDZK1P1, RP11-111F5.5, SIGLEC22P, KRT18P60, FAM3D, GS1-259H13.13, PZP2P, OR6U2P, OR8T1P, AC007389.1, PFN1P6, CH17-478G19.2, RAB28P5,
AC130709.1, CALHM6, PFN1P4, RPS4XP16, C3orf85, RP11-551L14.8, CCDC200, NUP210P3, CTD-2313N18.7, FAM25BP, ERLEC1P1, KCNE2, UGT2B7, AP005242.1, ZNF839P1, RP11-1036E20.7, ENO4, ST3GAL1P1, SFTA3, AC213203.1, DFFBP1, RP11-123K3.4, DPPA2P4, SLC24A4, RP11-106M3.2,
OFD1P6Y, CFAP47, RP11-472I20.5, TRGV1, CYP4A26P, RP11-697N18.3, ZNF518A, ESRRAP2, AC243587.1, HMGN2P5, PTCHD3P1, ERICH6, ZP3RP, AC005752.10, RP11-392E22.5, AC092835.2, AC027682.1, RSU1P3, CYP2G1P, LRCOL1, RP11-100G15.12, KRT5, UGT2B10, CC2D2B, RP11-145E5.5,
Z97634.3, HNRNPCP2, PARGP1, TP53TG3, RP11-369J21.13, AC018804.6, AC005779.2, ZNF705EP, RP11-55J15.2, RP1, RP11-508N22.9, HCAR3, SUGT1P1, TRIM26BP, RP11-211N8.3, ACSM5P1, SLC25A24P1, TRGV2, PDE4DIPP4, HAPSTR1, RP11-15B24.3, ENDOU, RP11-64C12.3, RP11-574E24.3, EEF1DP2

Transcription factor: ZNF550 (zinc finger protein 550)
